RP11-7I15.4
Homo sapiens, miEAA, NPInter mature

microRNAs (2):
- hsa-miR-330-3p
- hsa-miR-326
